Disease: Hypoalbuminemia
Species: Homo sapiens
Database: Rat Genome Database disease ontology annotations
Description: A condition in which albumin level in blood (SERUM ALBUMIN) is below the normal range. Hypoalbuminemia may be due to decreased hepatic albumin synthesis, increased albumin catabolism, altered albumin distribution, or albumin loss through the urine (ALBUMINURIA).
Identifier: DOID:9007271
Parent terms: is a Hypoproteinemia
Child terms with annotated genes: early-onset ataxia with oculomotor apraxia and hypoalbuminemia (3); Analbuminemia (2)
Evidence codes: EXP inferred from experiment; IAGP association of genotype and phenotype; IDA direct assay; ISO sequence orthology

Genes annotated directly (18):
- ALB (albumin): EXP from CTD PMID:10337936 | treatment, IDA PMID:9034259
- CARS1 (cysteinyl-tRNA synthetase 1): IAGP from ClinVar PMID:25741868
- MAGEL2 (MAGE family member L2): IAGP from ClinVar PMID:25741868
- MTTP (microsomal triglyceride transfer protein): IAGP from ClinVar PMID:25741868
- ATP7B (ATPase copper transporting beta): IAGP from ClinVar PMID:22484412
- COL4A1 (collagen type IV alpha 1 chain): IAGP from ClinVar PMID:25741868
- IL6 (interleukin 6): EXP from CTD PMID:15044820
- ADAMTS3 (ADAM metallopeptidase with thrombospondin type 1 motif 3): IAGP from ClinVar PMID:30450763
- GH1 (growth hormone 1): treatment, IDA PMID:10923500
- NPHS1 (NPHS1 adhesion molecule, nephrin): IAGP from ClinVar PMID:10577936
- COL7A1 (collagen type VII alpha 1 chain): IAGP from ClinVar PMID:10383749
- A2M (alpha-2-macroglobulin): ISO PMID:9453001
- CRB2 (crumbs cell polarity complex component 2): IAGP from ClinVar PMID:15851977
- NPHS2 (NPHS2 stomatin family member, podocin): IAGP from ClinVar PMID:10742096
- FRA10AC1 (FRA10A associated CGG repeat 1): IAGP from ClinVar PMID:25741868
- SLC35A2 (solute carrier family 35 member A2): IAGP from ClinVar PMID:25741868
- TNFRSF1B (TNF receptor superfamily member 1B): EXP from CTD PMID:15044820
- STAT3 (signal transducer and activator of transcription 3): IAGP from ClinVar PMID:17676033

Further genes annotated to more specific terms (4):
APTX, NUP107, PNKP, SETX
